female gonad development (GO:0008585)
Drosophila melanogaster, FlyEnrichr library GO Biological Process GeneRIF

Set type: genes linked to the term through PubMed papers that mention both

Genes (12):
- aPKC (atypical protein kinase C)
- aub (aubergine)
- chic (chickadee)
- eyg (eyegone)
- Lmx1a (LIM homeobox transcription factor 1 alpha)
- mir-125 (mir-125 stem loop)
- mir-980 (mir-980 stem loop)
- Mlh1 (Mlh1)
- N (Notch)
- Rbfox1 (RNA-binding Fox protein 1)
- Wnt4 (Wnt oncogene analog 4)
- Wnt6 (Wnt oncogene analog 6)
